Gene list: cyp51a1
Organism: Homo sapiens
Source: Harmonizome dataset GeneRIF Biological Term Annotations
Set type: biological term
Association: gene-biological term associations from literature-supported statements describing functions of genes
Measurement: association by literature curation
cytochrome P450, family 51, subfamily A, polypeptide 1. This gene encodes a member of the cytochrome P450 superfamily of enzymes. The cytochrome P450 proteins are monooxygenases which catalyze many reactions involved in drug metabolism and synthesis of cholesterol, steroids and other lipids. This endoplasmic reticulum protein participates in the synthesis of cholesterol by catalyzing the removal of the 14alpha-methyl group from lanosterol. Homologous genes are found in all three eukaryotic phyla, fungi, plants, and animals, suggesting that this is one of the oldest cytochrome P450 genes. Two transcript variants encoding different isoforms have been found for this gene. [provided by RefSeq, Mar 2009] (NCBI Entrez Gene Database, 1595)

Genes (2):
CYP51A1, FDFT1
